# nucleotide kinase activity (GO:0019201)

Organism: Danio rerio
Source: FishEnrichr library GO Molecular Function 2018
Set type: genes annotated to a Gene Ontology molecular function

Genes (9):
- cmpk2 (cytidine/uridine monophosphate kinase 2)
- ak8 (adenylate kinase 8)
- guk1a (guanylate kinase 1a)
- dtymk (deoxythymidylate kinase (thymidylate kinase))
- ak6 (adenylate kinase 6)
- rad50 (RAD50 homolog, double strand break repair protein)
- lrguk (leucine-rich repeats and guanylate kinase domain containing)
- pnkp (polynucleotide kinase 3'-phosphatase)
- guk1b (guanylate kinase 1b)
